# GP5D

Organism: Homo sapiens
Source: Harmonizome dataset Klijn et al., Nat. Biotechnol., 2015 Cell Line Gene Expression Profiles
Set type: cell line
Association: gene-cell line associations by differential expression of gene across cell lines
Measurement: gene expression by RNA-seq

High expression (748):
ACAA2, DTX2P1-UPK3BP1-PMS2P11, BSG, ARHGAP32, XPNPEP3, CFAP263, IPMK, NOS3, NSD1, SLC29A1, PRSS54, PANK1, IFT54, CEL, ALDH1B1, ALDH18A1, MGAT4A, CASP6, BCKDHB, EPHB3, LARGE2, PATL1, CATSPERQ, GLB1L2, KANK3,
PCCA, ACER2, SMAGP, PTBP3, AIFM3, SATB2, SRPK1, SPAG1, EIF4A3, KIF9, ZNF703, PRKX, MCAT, PCBD1, MT-TD, SHPK, CC2D1A, PHETA1, TMEM74B, OTUD3, TTC38, SCO1, PRR22, ACSM3, CLN3,
CMTM4, MLXIP, HADH, ZNF638-IT1, GPSM2, FAR1, USP54, HSD11B1L, PSMG1, MYO5C, BDH1, TFAP2E, MLEC, PDZD8, ZNF518A, GOLIM4, H19, KIF1C, MT-TM, ETS2, ZFAT, YWHAH-AS1, LYG1, LLGL2, MED14,
PTK7, CCDC24, STX3, CRYBG1, MAPKAPK5, MT-TL1, LRPPRC, RAD54L, MT-TF, IVD, PALD1, DGAT1, UQCRC1, DFFB, STEAP3, LRRC75A, CYP2D7, SLC3A1, OSBP, DLG3, ZNF169, ERI2, ATG9B, ANO9, GGACT,
EPHB2, PPARA, MRRF, SUPV3L1, TRABD2A, MIGA2, DHX15, RAB40C, GLS2, PLEKHH1, KYAT3, SAMD13, DDX3X, EPHA10, SP6, MEGF6, CD81, TSEN2, FAAH, ACADS, CASP2, MYO15B, WRAP73, GAN, AIFM2,
TIGAR, SCARNA17, TNFRSF10C, GPHN, D2HGDH, ATP1A1, SERINC5, CEP43, AXDND1, BRME1, SLC67A2, VIL1, BEND3, PMS2P9, CKMT2, RAB40B, SNHG28, TIPE1, NUP160, MLXIPL, SLC27A4, ENGASE, DDX21, FDXR, LETM1,
SLC12A2, PRELID2, RAB11FIP4, CES3, AFG3L2, UBE2F, LGALS4, ANO7, IP6K2, PPA1, SIAE, EPB41L4B, BMP8A, HSDL2, SPRED1, WNK2, MYO5B, TBC1D12, ZNF440, AGL, RNF43, PTPN4, ERN2, UBE2F-SCLY, SLC8B1,
FAM47E, STK11, PPIF, MUC6, KCNQ1, EIF4EBP2, SUOX, TTC19, POTEF, IBA57, UNG, NEK4, PIK3C2B, RPS6KA1, KIF27, CXADR, GIGYF2, IMPDH1, SH3D19, THUMPD1, MT-TS1, TCF7, AKR7L, TPRG1L, ZFAT-AS1,
MINDY3, LOC401127, ITGA9, CISD1, MIR4720, NRARP, TRAF5, MT-TV, COMTD1, PDSS2, LRP6, CS, CD46, GDAP2, TRPV1, VDAC2, RBM47, ZNF778, EPPK1, DHRS4L2, DOCK3, PRDM4, RETSAT, GPR35, SMPDL3B,
HR, MPND, ADAM32, ATP1A1-AS1, PDXK, LDHD, MKI67, MDM2, LOC729603, ME2, GUCY2C, PAXBP1, PLCB3, GLOD4, FBXO34, CAMK2G, RMRP, EPHB4, TMEM161A, FRYL, AZIN2, FAM120A, CAPN15, THNSL1, SERINC4,
TCF25, DSG2, HIRA, CNNM3, AGAP1, TSSK3, GOLGA2P5, CACNB2, PFKFB2, SELENBP1, LOC100506504, ARVCF, ATP7B, AXIN2, PWP2, CCDC6, GP1BA, SLC25A39, ULBP3, ECHS1, TMEM150C, SESN1, ACRBP, TNK1, FZD5,
DDC, ARID5B, FBXO6, MINK1, CATSPER2, NOTCH1, C6orf136, AXIN1, CLUH, SLC25A28, CCAR1, TMEM54, SLC2A8, FHIP1A, DAPK2, XYLB, TRIAP1, DEPDC5, RHBDL1, DIP2A, B3GNT4, NET1, ANKRD36B, ANKRD19P, HNRNPU,
ZC3H12B, TCTN3, MFAP2, PIWIL4, SLC25A25-AS1, PFKL, TATDN2, CYB5D1, GRSF1, SAR1A, SYNE2, ARHGAP26, XPC, PIK3R2, RNR2, APOBR, WDR90, DUSP18, BMS1P4, PADI2, RPUSD4, MTA2, PRPF38B, AGO1, C9orf152,
FAT1, GRAMD4, FABP5, BCL6B, LOC113230, RASL11A, LFNG, TMEM52, UNC119B, HIGD2A, POMT1, TRIM2, ADCY5, PLBD1, PROM2, ABCA2, CHP1, CD101, WFIKKN1, SLC25A3, FOXD2, GPR157, ABCD3, TRMU, MPIG6B,
MAP3K21, C2orf69, EHF, RAPGEFL1, MRPL16, POU2F1, TBC1D14, TMEM38A, CDK10, KHSRP, ZNF511, RFNG, RAP1GAP2, FHIP1B, SNORC, ZDHHC6, STOX1, HSPD1, GSPT2, SLC25A10, PILRB, PLEKHG4, NDUFA9, ITGA6, PXYLP1,
SLC26A6, KCNQ1OT1, NFXL1, QARS, KLF11, ARHGEF10L, MCCC2, CLCC1, NOP16, STXBP3, ATP1B1, RALGDS, MACROH2A1, SH3BGRL2, ZNF57, ALDH2, TARDBP, FUT4, NIPAL1, ISCU, PLIN4, GHITM, RASSF3, PPARGC1B, CEMIP,
ACOX2, LOC100652925, PRR5, SPATA33, GK5, PDK1, GNB1L, MAMDC4, ZIC2, NUDT13, CFD, NUP88, SP1, PAFAH2, DTX4, OXA1L, SNORD88B, KDM7A, ANKH, GPAM, SMG1, USP7, NCKIPSD, CAMSAP3, PRDX5,
ANKS6, C10orf95-AS1, IFI30, LOC100506458, ZSWIM5, GARNL3, MRPS16, MED24, PRDM10, SRRM2, C10orf95, HOOK1, PITHD1, FANCD2, ATP8B1, MARVELD3, HLA-H, SBSPON, RPL23AP64, TPRN, DENND4C, IFT74, RAB15, RGL4, COL11A2,
ADCK5, ESPN, CARM1, PHLPP2, ATP5ME, ETFA, PCYOX1, CDHR5, LOC100131373, MLLT3, PRR14L, LARS2, ACVR1C, HDHD5, DNALI1, CHCHD1, LPAR5, LOC202181, MT-TQ, IARS2, RPS27L, CAB39L, MSH4, LRPAP1, TMEM220,
ERLIN2, KLF4, EEPD1, CCDC186, LRP5L, SORBS1, ATP5F1A, MACROH2A2, MAP7D2, NDUFA10, MT-TI, PEBP1, AGAP5, FBXL6, MAST2, USP43, SREBF1, CAGE1, DNAJC16, SFXN4, HILPDA, PLXNB2, GRIN2D, POLR1A, UBE2Q2,
VPS26A, SPPL3, CHADL, MLLT6, TCAIM, TRAP1, PGAP2, TRAPPC10, LAD1, TXLNG, HLA-A, DLD, LARP1, ABHD17C, MTIF2, GPCPD1, LGALS3, ANPEP, CEP95, REEP6, PMPCA, ALDH6A1, SFMBT1, ALPK3, RREB1,
CABIN1, MXD3, IMPA2, COQ9, DLST, C19orf48P, TBC1D16, ZBED4, SCAP, PLXNB1, FAM120A2P, DNAJC9, GABPB2, HSPA4L, ERBB3, ZWINT, GSDMB, GUSBP11, ARHGEF16, FAM135A, UNC119, TSEN54, DLL4, SLC51A, FMR1,
FANCA, CACNA1A, FAM229A, CCNF, MTPAP, MSI1, SLC39A5, MYB, DOCK6, MIPEP, TLCD3A, CDC42SE2, FBRSL1, GMCL1, SGK2, SETDB2, C1orf198, NODAL, DNAH6, PPA2, F2RL1, CDK1, HMGCR, TLN2, CCNP,
SURF6, LOC100129931, ADAT2, NOLC1, PGAM5, CSNK1G1, SNORA61, CLCN2, LPCAT3, NR2C2, ZZEF1, TMPPE, DNAH7, PISD, MEX3D, ZFAND4, TSEN34, ABHD11, AK9, ATP1B3, NR4A2, GFM1, GRK6, PAPLN, ACSF2,
RAD54L2, CCDC40, EFNB1, ADNP2, YBX2, AFG2B, SRSF4, GFPT1, CASK, DENND10P1, HNRNPH1, SRRM1, SNORD101, PHKG2, SIMC1, ADCK1, GSTM4, NAE1, AGAP11, RBFOX3, UBN2, CAD, CCNE1, AK8, SACK1E,
FBXO25, ZNF19, DCAF11, PKP2, PRKCZ, RAG1, SLC9A1, RALGPS1, OXNAD1, COQ3, DDB1, ZDHHC23, C2orf72, ATG16L1, NOC3L, H2AC12, NOXA1, DICER1, SPG7, PLEKHG6, TTLL12, HERC2P2, TNFRSF25, MAST3, LOC100506071,
COCH, POFUT3, BKGD, BECN1, PDSS1, SPNS2, FAIM, GSTM3, PIDD1, RTKN2, FGFR4, SYTL1, FAM227A, PCCB, METTL8, PASK, BAG1, EBLN2, MICOS10-NBL1, MIR1254-1, DAGLA, ZNF575, TTC3, ZBTB8A, SLC35D1,
PRR15L, TSGA10, CROCC, KAT2A, GLYCTK, RCC1, RPL13AP20, MCIDAS, TRIM24, ECT2, DECR2, MTX3, HSD11B2, EML5, FGFR3, RGMB, ITM2C, PPP1R3B, COG2, MERTK, PTMA, ACSL5, TBC1D9B, HES6, PRKAR2A,
PUDP, FXYD3, NMNAT1, CHDH, FCSK, ZNF195, MKRN1, AQP1, DGKE, ZNRF3, ADCY6, TSR1, DCDC2B, DNAJC11, PER2, TFAP2A, SPTBN1, AMZ2P1, HSPA9, RNFT2, PPM1B, SUSD1, CALML4, MANBA, COX18,
PRDX3, MRPL39, MYSM1, MVB12B, NBEAL2, MAP7, HNRNPAB, PRELID1, PANK3, TMED6, FAM193B, GEN1, UAP1L1, INSR, CCDC120, DTX2, STYX, NCBP3, DNAH3, STIL, RRM2B, ZMAT3, SEL1L3

Low expression (792):
WDR45, PEX19, SRGAP2, SPAG9, EEF2K, TCEA2, SLC25A14, SRGAP2B, RBM42, ELOA, ZNF547, ST6GALNAC6, FAM234B, GAL3ST3, PDS5B, RAB3GAP2, PLEKHA8P1, HSPH1, KCTD7, RRP15, ATG12, CDK17, RHCE, CEP104, ELOA-AS1,
MEIS2, ANO6, WBP2, MYL6B, KCTD21, CNDP2, AGPAT1, MIR4657, MAP3K12, ZNF137P, ZNF83, IDS, ZBED8, LMCD1, ZNF585B, ZNF284, ZNF461, CNPY4, ZNF701, SPOP, EHBP1, LOC100129104, ZNF14, POLR2J4, TMEM50A,
CCDC87, SERPINE3, SRP19, USP11, ZNF773, ZNF416, KCTD21-AS1, HAX1, ZNF304, ZNF211, DNAJB5, GPATCH2, CNTLN, ZNF383, CCR10, MEIS1, RASA4B, SKIC3, LOC100132215, PARP8, MOSMO, PURB, ROCK1, TSC22D3, RASA4,
TLR6, XYLT2, ZNF875, CIRSR, MIR630, GLYR1, PLEKHG2, SLCO3A1, NEK7, B2M, RUMY4, AGFG2, EFL1, UBQLN2, TRAPPC2B, ZNF567, ZNF28, SHOX2, TRPS1, SGCE, COPS6, KHDC1, ZNF649, PLAG1, LOC100129781,
STOML1, ZNF772, HOOK3, PIAS3, GLRX, TICAM2, CGNL1, ZNF543, ZNF512B, SPATA9, BRSK1, PIGT, STON1, ZNF529, CPSF4L, TXNDC9, MSH2, ALCAM, LOC100129534, RBMS1, MTNAP1, CLDND1, ZNF516, SLC39A13, MED29,
SLC26A2, MFSD1, NFATC2, MNAT1, LSMEM1, NIT1, UBE2D4, ZNF419, UBE2E2, RASSF5, CBX4, IK, PFKP, TMEM169, TLCD5, CHST11, ZFHX3, GTPBP2, OSBPL8, ZNF611, FBXW11, RHOBTB3, ZNF320, PHAX, ST3GAL1,
TMCO1, HDGFL3, SPATC1L, DCBLD2, ZNF595, LUZP6, MTPN, SNAPIN, METTL23, CCDC127, ASAP1, TMEM59L, SYS1, BNIP1, XPOT, LOC100505942, PRCC, ELOC, ZNF26, CHAC1, ZNF222, KREMEN2, CASD1, DNAJC18, STK3,
APLP1, TLR1, DPYD, ZNF225, CARD8-AS1, DGUOK, MED8, IMPA1, ARRDC1-AS1, ETS1, STARD3NL, TMEM263, SHISA4, LINC01963, ZNF527, MEF2D, HSPB1, CHRM4, TBCC, SCNM1, TAX1BP1, BNIP2, ARHGAP44, ARHGAP9, ZNF404,
TNFAIP8L2-SCNM1, KHDRBS3, MIR3655, COXFA4L2, RND2, IFI6, TSPAN31, EID2B, B4GALNT1, PHOX2A, EMC3, STON1-GTF2A1L, LIN37, YPEL5, ZNF525, CEP170, SRFBP1, PPP3CA, ATF2, INSIG2, EFNA5, KIFC3, RARB, PRR29, ZNF274,
DDIT3, CSNK1G3, ZNF785, SYT15, SNX17, PSEN2, CARS1, UBC, C1orf53, PPP4R4, C19orf12, NR2F1, NFKB2, PHTF1, LOC100506023, SAMD14, OXTR, PJA1, ZNF85, PFDN4, LOC100287290, ZNF34, SMUG1, BNIP3L, ZNF350,
CHFR, MTMR6, GDAP1, FADD, ZNF845, GLIS3, CNST, ELMO2, GADD45B, PNPLA8, TBKBP1, HIKESHI, LINC01465, STX2, FAM167B, NKIRAS2, SEC14L1, LIX1L, CATSPER1, DYNLRB1, MED10, BBS4, ARID4A, ATP10D, COMMD7,
THADA, PCDHGB2, KCNK7, LOC100128164, ACOT2, LOC646214, TRIM6, SLC26A10P, LOC153684, ZNF281, ARHGEF25, IRF2BPL, TBCB, PCDHGB1, CBLL1, CEP120, LOC100129361, SP4, UBAC2-AS1, MDFIC, CRNDE, PCDHGB3, SCN1B, PCDHGA6, RUMY2,
CCZ1, PCDHGA4, PRH1, PRH1-PRR4, ZNF726, PCDHGB4, RADX, SOAT1, LOX, GARS1, FOXC1, RNF181, KIF26B, TMED7, DIRAS1, FAM114A2, CERS2, IL10RB, BCL7C, PCDHGA5, SEC62, TOGARAM1, PCDHGA1, ST6GALNAC4, AIP,
PCDHGA2, STAC2, SHKBP1, SIX4, PCDHGA9, PRPF6, PHGDH, SLC38A2, PRRC1, FTO-IT1, PEG10, PCDHGA7, SCAMP1-AS1, PCDHGA8, CORO1A, LOC100506844, NR1H2, NEMP2, DLX1, SNRNP27, NEURL2, ZNF230, PCDHGB6, JAZF1, PCDHGA3,
ZNF329, ZNF449, PKD1L3, FAM131A, RGS19, ARRDC3, GABARAPL2, BNIP3, SKIDA1, RAP2C, USP13, HCFC2, TMEM121, BLZF1, PSMC3, HOXA3, IGF1R, RAB2B, GNG4, PCDHGC5, ASB3, PCDHGB5, PCDHGC4, HSPA1L, CBS,
TMED7-TICAM2, SPEG, BHLHE40, OAZ2, TSC22D2, NBPF15, GPR75-ASB3, YARS1, NRDC, MAPK11, MIR22, COMMD2, CCDC91, HIRIP3, FERMT2, PCDHGA11, RPA3, PDZD11, RNU7-1, ARL6, SAXO2, VEGFA, DYNC1I2, SIX1, MPI,
ODAD4, CFAP418, ZNF420, TCF4, ACOT1, ZFAND3, PCDHGA12, PPP1R11, PTPN12, ATG2B, GRAMD1A, NFATC1, BHLHE41, APC, MOB4, NXPE3, SPECC1L, INSRR, EEF1A2, MDGA1, AAR2, TTF1, RTN2, GPR146, IL1RAP,
TRIM44, NPR3, UBE2Q1, ACTR10, ATP6V1E1, DDX50, LINC00921, SHARPIN, ANXA2R, LINC00963, SLC2A12, CREBRF, TBC1D25, SLC7A2, GLI1, MIR4737, GPS2, KCTD11, TAS2R20, CPSF2, GPNMB, DTX3, IKBKG, NXN, ROMO1,
ETAA1, YWHAG, COPS8, ZNF160, CPEB4, EHBP1L1, BPNT2, PKD1L2, APOL3, PACS1, PCDHGB7, APOBEC3F, DBNL, ZNF688, NAXE, TGFB1, MAP7D1, BBS10, NME4, ZNF571, ACAP1, COPS2, SDCCAG8, LINC00957, RBM27,
ARL16, PCDHGA10, NIBAN1, FUZ, NEDD4, ZNF813, LOC100128130, DRAP1, PIP4P2, MED27, TAS2R19, GUSBP1, TAS2R68P, FNDC5, PPP3R1, TRMT1L, TSLIG3A, EIF2S2, HBEGF, USP35, HSD17B1, PPP1R18, PCOLCE, KIAA0319L, EXOSC1,
OSTM1, ARPC1B, PCDHGC3, LOC642361, PLCG2, B3GNT7, POLR2M, SLC25A18, SLC38A6, WDFY1, RALBP1, ZNF578, SLC35B2, SGTB, ROBO1, EIF1, PDE6D, MX2, ANXA6, ZNF226, ERVK3-1, ZNF614, MC1R, SAMD9L, GRAMD1B,
ZNF776, IFIT2, ZNF468, CSF1, QKI, IFIT1, ENO2, CLK3, FEZ2, LCA5, LOC100507599, UMAD1, UBE2L6, CISD2, ZC3HC1, RABAC1, RHEBL1, RNF111, ANKRD33B, ATP6V0E1, PABIR1, AKT3, SMG8, LOC100506136, ZNF45,
CSGALNACT2, RUNX1, DLX2, FTO, DMXL2, DEF6, PHF20L1, ZNF112, CACNA1G, RDX, HSPA13, ILF2, LOC100147773, LIMD2, KARS1, MECP2, MED16, ZNF615, ERCC1, PLA2G4C, SRP72, ARHGEF2, ZNF681, TMEM230, EPOR,
RAB3GAP1, STARD3, BET1, RUNDC3A, ATP6V1B1, ORAI2, MCRIP1, OBSL1, PSMC5, ZNF551, MAP2K1, ATP8B3, MEIS3, FBXO48, SLC30A5, STEEP1, SAMD9, DUSP1, CITED2, STYXL1, NSMCE2, H3P6, PKN1, NRCAM, PSENEN,
VEGFB, IRF9, CSRNP1, ASNS, SART1, SEPTIN7, IFI16, ERAP1, TSPAN4, CCDC126, GPATCH11, RBPMS, ZNF571-AS1, TBPL1, MBOAT2, KDM3A, ZNF609, HSPA1A, TMEM81, MCFD2, DNAJB9, MRPL22, ITGA5, ERLEC1, DMXL1,
TFPT, FBXO38, BACE1-AS, TSC22D4, AARS1, ARPC5, CLIP4, MAN1B1-DT, VAMP4, ATP2B4, KBTBD2, KLHL5, RNF113A, HSD17B14, ROR1, TEX261, KDM4D, POLR3D, SLC35B4, SFXN1, PPIA, CENPBD1P, EXOC4, TTPAL, GREB1L,
ZFAND2A, FABP3, SNAPC5, DUT, TOGARAM2, NR1D2, CYLD, IL11, KIRREL2, BFAR, SATB1, NMT1, SLC1A4, OGFOD1, FBLN1, BMPR2, DNAJB2, C1orf21, FAM161B, YIPF1, HOXC6, ZNF417, ZBTB20, DERL1, BBS9,
LOC100287944, MIR4647, PRKAR1A, BICD1, KLF10, POLD4, APBB1, PEX6, ZNF493, TOR1AIP1, INTS6, GRIPAP1, NCOA7, GIT2, ZNF816, TIMP2, MIR4775, NAGK, RASA4CP, ZHX1, ALG10B, TPM3P9, TARS1, SLC2A3, SOCS1,
KCTD12, KIRREL1, JADE1, BOD1, VGF, LMO4, WNK1, CHST14, PIP4K2A, PPP2R3B, PCDHB10, ERCC4, NUP210L, SLIT2, WBP1L, SNRNP35, C11orf68, SCAMP3, FTL, LETM2, VPS41, SMPD1, IQCJ-SCHIP1, RRAS, RASL10B,
CASP9, COPZ2, DCTN1, FAM167A, ATOX1, POT1, RPL13P5, MRPL33, CCM2, STK4-DT, SLC2A1-DT, SPATA20, SCHIP1, RPLP0P2, TOR1A, ANK2, REEP2, PRR4, SELPLG, DEGS1, SELENOT, CUTALP, MAP2, MIR4743, TANK,
CENPC, SURF4, CTNNBL1, GTF2IRD1P1, ACMSD, AP2A2, NRM, GPSM3, FAM120C, P2RX5, PMS2P5, SLC15A4, GRINA, DEDD, NFU1, CCDC28B, LOC100128077, RNF187, SPAG4, SMAD5-AS1, TRAM2-AS1, AKAP12, DZIP3, HEG1, JUNB,
TAF6, CNTNAP1, DUBR, KIAA1614, BPGM, ALKBH6, AGPAT4, PANX2, IGFBP6, TYW1B, CACNB1, EID1, LRRC8C, GGCX, EDARADD, TFE3, RAB31
